Spastic paraplegia-intellectual disability-nystagmus-obesity syndrome
Homo sapiens, Orphanet rare diseases and associated genes

A rare genetic neurological disorder characterized by the association of congenital spastic paraplegia with global developmental delay and intellectual disability, ophthalmologic abnormalities (including nystagmus, reduced visual acuity, or hypermetropia), and obesity. Additional manifestations are brachyplagiocephaly and dysmorphic facial features. Brain imaging may show dilated ventricles, abnormal myelination, and mild generalized atrophy. Homozygous loss-of-function variants of KIDINS220 associated with a fetal lethal phenotype with ventriculomegaly and limb contractures have been reported.

Identifier: ORPHA:521390
Parent terms: is a Syndromic obesity; is a Autosomal dominant complex spastic paraplegia; is a Rare syndromic intellectual disability without multiple congenital anomalies/dysmorphic syndrome

Associated genes (1):
- KIDINS220 (kinase D interacting substrate 220): disease-causing germline mutation(s), PMID:27005418
